Transcription factor: ZNF544 (zinc finger protein 544)
Species: Homo sapiens
Database: ChEA3 tissue library, retina
Content: genes co-expressed with the factor in samples of this tissue

Co-expressed genes (300):
RAD54B, SLC4A7, SFMBT2, FSBP, ULK4, RBP3, VWA8, SYDE2, CCDC7, CEACAM16, ZNF564, AGTPBP1, WDR7, AL356053.1, ZNF91, RP3-400B16.2, PRELID2, GUCY2F, ITPR2, CFAP47, CAMSAP1, ZNF782, AC007389.1, FAM169A, RIMS2,
DNAAF11, SV2B, CATSPERT, TIGD4, LRRC37A15P, PDE8A, STPG2, GUCA1B, SLC4A10, DISC1, RP11-667F9.1, MAP3K1, KRT8P46, HECTD1, RP5-1136G13.1, AIPL1, OMA1, BBS9, RP11-206L10.8, DMD, TMEM232, ZBTB46, AQP4, RP11-582E3.4, CDKL4,
XIAP, SETD3, HIPK3, PCDH15, DNAH7, TTC39C, GLUL, RP4-791K14.2, THSD1, RASSF2, CEP112, USH2A, PARGP1, OR5P3, FSCN2, RALGAPA1, EXOC6, NKAPL, ANKRD12, YPEL2, ENO1P4, SLC25A25, CT45A11P, GNB1, CCSER1,
FAM171B, RP11-707M1.1, TRPC1, KRT18P33, SNX29, ANO2, LIFR, CEP192, TRAPPC8, TASP1, PDE6A, PLA2G12B, ATP6V1A, PNRC1, DENND4A, AC011330.5, TMED4, WDR47, ARHGAP12, THSD7B, FMN1, TF, CACNA1F, RIMS1, PHLPP2,
AL513412.1, ABCD2, IMPG1, TMEM215, ABCA10, CNKSR2, SCAPER, PPP3R1, ZNF800, DPY19L1P1, TRAJ44, SAG, KLHL34, DGKE, DNAI7, RP11-237P21.1, DNAJC5, HOOK1, LYST, HTR4, TLCD5, ZDHHC2, KCNV2, ELSPBP1, RP11-382M14.1,
LRRC39, SERINC4, ZPBP, ZNF14, ELOVL4, RPL23AP76, GPR160, ARHGAP10, AKR1E2, GUCY2D, PRPH2, TULP4, C1orf141, EVI5, FBXL17, RGS9, NSFP1, FABP12, ARL13B, LNP1, CNGA1, GPR37, UNC119, AMFR, PDE6B,
RP11-849F2.7, TRAJ38, DNAJB14, C2orf42, DDB1, ROM1, RMC1, SOWAHA, LMTK2, USP32, PIWIL4, TTBK2, BMS1P7, SERPINI1, TRAJ45, ABHD17B, ARL4D, LPGAT1, KIAA0513, EGF, ANKAR, TMEM196, ZNF394, LIN7C, CCSAP,
WDR20, EML6, SPTBN5, ATF7IP2, ABCA4, ZNF880, MTA2, CTD-3138B18.4, CTD-2521M24.10, OR3A2, CA2, PFKFB2, IGSF11, IFT70A, RS1, RP11-403I13.4, TRAJ19, GDF10, ZZZ3, DYNC2H1, TMEM237, SLC9A6, CLUL1, ACSL6, DHTKD1,
HPS5, SH3TC2, KCNA5, TRAJ39, ACBD5, CHRM4, R3HCC1, TRAJ46, KIF16B, CEP44, CCDC146, BHLHE23, SYNPR, PLCH2, WBP2NL, NFATC3, AC026348.1, TMEM67, MAN1A2, SIPA1L2, SYP, LHFPL3, KLHDC1, CRY2, RNF170,
C3orf18, CFAP263, TRDN, CPEB3, TRAJ33, PRKD3, FUNDC2P3, DEF6, BRWD1, GUCA1A, CPE, TRAJ43, BBS7, CDK13, ACOX1, CARTPT, CTNNA2, SPATA7, TRAJ17, ZNF543, KCNH5, GABRA1, CLCN4, TRAJ24, DLG4,
HMGCLL1, CHD9, TJP2, RP11-346J10.2, RABGEF1, DDC, MINAR1, PLS1, TRAJ26, GABRG1, ZNF780B, BTBD10, BACH1, NKIRAS1, MYNN, EID2B, PWWP2AP1, FAM149A, SGTB, MTMR7, NRL, RP11-99E15.3, PPM1B, ACSL3, SCLT1,
RP11-235E17.2, OXR1, KRT222, GAD1, MYO3A, RP5-1022E24.6, FBXO34, CPLX4, FRMPD2, USH1C, TRAJ42, MCUR1, SUSD3, RP11-231C14.6, RRH, GNAT2, GALK2, RHO, TRPV1, CADM2, ZNF805, ZBTB22, TTC33, LRRC8B, SLC12A5
